microRNA set: neuron projection terminus
Species: Mus musculus
Database: miEAA, miRPathDB GO Cellular component mature

microRNAs (1):
mmu-miR-3964
